# l-amino acid transport

Organism: Homo sapiens
Source: Harmonizome dataset GO Biological Process Annotations 2015
Set type: biological process

The directed movement of L-enantiomer amino acids into, out of or within a cell, or between cells, by means of some agent such as a transporter or pore. (Gene Ontology, GO_0015807)

Genes (50):
- ARL6IP5 (ARF like GTPase 6 interacting protein 5)
- CLN8 (CLN8 transmembrane ER and ERGIC protein)
- CTNS (cystinosin, lysosomal cystine transporter)
- HTT (huntingtin)
- KCNJ10 (potassium inwardly rectifying channel subfamily J member 10)
- PRAF2 (PRA1 domain family member 2)
- PSEN1 (presenilin 1)
- SERINC1 (serine incorporator 1)
- SERINC2 (serine incorporator 2)
- SERINC3 (serine incorporator 3)
- SERINC5 (serine incorporator 5)
- SLC11A1 (solute carrier family 11 member 1)
- SLC15A4 (solute carrier family 15 member 4)
- SLC17A6 (solute carrier family 17 member 6)
- SLC17A7 (solute carrier family 17 member 7)
- SLC17A8 (solute carrier family 17 member 8)
- SLC1A1 (solute carrier family 1 member 1)
- SLC1A2 (solute carrier family 1 member 2)
- SLC1A3 (solute carrier family 1 member 3)
- SLC1A4 (solute carrier family 1 member 4)
- SLC1A5 (solute carrier family 1 member 5)
- SLC1A6 (solute carrier family 1 member 6)
- SLC1A7 (solute carrier family 1 member 7)
- SLC25A12 (solute carrier family 25 member 12)
- SLC25A13 (solute carrier family 25 member 13)
- SLC25A15 (solute carrier family 25 member 15)
- SLC25A22 (solute carrier family 25 member 22)
- SLC32A1 (solute carrier family 32 member 1)
- SLC36A1 (solute carrier family 36 member 1)
- SLC36A2 (solute carrier family 36 member 2)
- SLC36A3 (solute carrier family 36 member 3)
- SLC36A4 (solute carrier family 36 member 4)
- SLC38A3 (solute carrier family 38 member 3)
- SLC38A5 (solute carrier family 38 member 5)
- SLC38A7 (solute carrier family 38 member 7)
- SLC3A1 (solute carrier family 3 member 1)
- SLC43A1 (solute carrier family 43 member 1)
- SLC43A2 (solute carrier family 43 member 2)
- SLC66A1 (solute carrier family 66 member 1)
- SLC6A17 (solute carrier family 6 member 17)
- SLC6A20 (solute carrier family 6 member 20)
- SLC6A5 (solute carrier family 6 member 5)
- SLC6A9 (solute carrier family 6 member 9)
- SLC7A10 (solute carrier family 7 member 10)
- SLC7A11 (solute carrier family 7 member 11)
- SLC7A2 (solute carrier family 7 member 2)
- SLC7A3 (solute carrier family 7 member 3)
- SLC7A5 (solute carrier family 7 member 5)
- SLC7A8 (solute carrier family 7 member 8)
- SLC7A9 (solute carrier family 7 member 9)

Link: http://amigo.geneontology.org/amigo/term/GO:0015807
